Disease: Charcot-Marie-Tooth disease type 4E
Species: Homo sapiens
Database: Orphanet rare diseases and associated genes
Description: A form of congenital, hypomyelinating Charcot-Marie-Tooth disease type 4 characterized by a Dejerine-Sottas syndrome-like phenotype (incl. hypotonia and/or delayed motor development in infancy), extremely slow nerve conduction velocities, potential respiratory dysfunction, cranial nerve involvement, and the typical CMT phenotype, i.e. distal muscle weakness and atrophy, sensory loss, absence of deep tendon reflexes, and foot deformity.
Identifier: ORPHA:99951
Parent terms: is a Charcot-Marie-Tooth disease type 4

Associated genes (1):
- EGR2 (early growth response 2): disease-causing germline mutation(s), PMID:20301641
